larval subesophageal Leucokinin neuron
Drosophila melanogaster, Alliance of Genome Resources curated wild-type expression

Larval neuron that expresses Leucokinin (FBgn0028418) whose cell body is located in the subesophageal ganglion. The axon collaterals in the brain form a complex pattern of thin neurites that project in the subesophageal ganglion and tritocerebrum. The axons extend along the ventral nerve cord innervating the contralateral side and to form a ladder-like structure. The axons connect to the end of the abdominal ganglia in a terminal plexus. The axons that extend along the ventral nerve cord connect to the leucokinin ABLK neurons. There are two to three pairs of neurons (de Haro et al., 2010).

Identifier: FBbt:00110055
Synonyms: larval Leucokinin SELK neuron of the subesophageal ganglion; larval SELK neuron
Parent terms: is a gnathal ganglion neuron; is a larval Leucokinin neuron of the central nervous system; part of larval central nervous system

Genes expressed here (2):
- Lk (Leucokinin): (third instar larval stage, in situ reporter) PMID:30457986; (larval stage, in situ reporter) PMID:29043393; 2 more
- sqz (squeeze): (larval stage, in situ reporter) PMID:17442544
